# retinitis pigmentosa 89

Organism: Homo sapiens
Source: Alliance of Genome Resources disease annotations
Evidence codes: IAGP association of genotype and phenotype

A retinitis pigmentosa characterized by onset of retinitis pigmentosa in the first decade of life and additional features of ciliopathy that has material basis in heterozygous mutation in the KIF3B gene on chromosome 20q11.21.

Associated genes (1):
- KIF3B (kinesin family member 3B): implicated, IAGP

Identifier: DOID:0112146
Synonyms: RP89
Parent terms: is a autosomal dominant disease; is a retinitis pigmentosa
